Gene list: Pyle disease
Species: Homo sapiens
Database: Enrichr library Rare Diseases AutoRIF Gene Lists
Set type: genes associated with a disease
Resource: https://amp.pharm.mssm.edu/geneshot/

Genes (12):
C3, COL10A1, REN, HSPG2, OMD, SFRP4, MMP13, CDKN1C, MAL, PCNA, BMP2, LRRK1
